Gene set: female meiosis I (GO:0007144)
Species: Danio rerio
Database: FishEnrichr library GO Biological Process GeneRIF Predicted zscore
Set type: genes predicted for the term from their co-expression with genes already linked to it

Genes (59):
egr1 klf9 igfbp2a asic1a kcng4b tfa cldn15lb abrab met tgfb1a gadd45ba f10 hnf1ba tfr2 tm4sf5 jdp2b gcgrb slco1d1 il4r.1 mboat4 fosl2 agt hsp70.3 dio1 rbp4
ghra esr2b scube1 slc26a2 elovl2 park7 angptl3 cdo1 shbg cyp27b1 slc16a7 dpt vegfd igf2b fn1b cat tnfrsf1a hamp elovl5 socs3a hsd17b4 dio2 foxa2 vegfaa leg1.2
esr2a pdgfrb crispld2 sdc2 aldh1l1 fosab mul2 gpx4a leg1.1
